Organism: Caenorhabditis elegans
Source: WormBase anatomy annotations

Genes expressed here (1):
- lin-29 (C2H2-type domain-containing protein;Zinc finger transcription factor lin-29): WBPaper00003403

Structure: B.alpaa
post-embryonic cell of pedigree B.alpaa
Identifier: WBbt:0007056
Parent terms: is a post-embryonic cell
